microRNA: mmu-let-7a-2-3p
Species: Mus musculus
Database: DIANA-TarBase v9

Targets supported by HITS-CLIP (5):
Ccdc12 Gimap4 Lgmn Pip4k2b Prkci
